Organism: Homo sapiens
Source: Enrichr library Enrichr Users Contributed Lists 2020
Set type: gene lists contributed by users
Resource: https://maayanlab.cloud/Enrichr

Genes (200):
ACSL4, ACSL5, ADCY3, ADCY6, AKT1, AKT2, AKT3, ARAF, ATF4, ATM, ATP6AP1, ATP6V0B, BAX, BCL2, BDNF, BIRC2, BIRC3, C3, CALML5, CAMK2B, CASP7, CAV1, CCL5, CCNA1, CCNB1,
CCNB3, CCND1, CCND2, CCNE2, CCR5, CD40, CDC42, CDKN1B, CDKN2A, CDKN2B, CIITA, COL4A2, COL4A6, COL6A1, COL9A2, COL9A3, CPT1B, CREB1, CREB3, CREBBP, CRK, CTNNB1, CXCL1, CXCL10, CXCL2,
CXCL3, DLL1, DVL3, EGF, EGR2, EIF4EBP1, ESR2, ETS1, FAS, FASLG, FGF10, FGF2, FLT3, FLT3LG, FOS, FOXO1, FOXO3, FZD10, GADD45G, GNB3, GNB5, GNG2, GNG4, GNGT2, GSK3B,
GYS2, HK2, HLA-DMB, HLA-DOA, HLA-DOB, HLA-DQA1, HLA-DQA2, HLA-DQB1, HLA-DQB2, HLA-DRA, HLA-DRB1, HLA-DRB3, HLA-DRB4, HLA-DRB5, HSPA1A, IBSP, IGF1, IKBKG, IL10RA, IL12A, IL12B, IL18, IL1R1, IL2, IL3RA,
IL6R, IL7R, IRF1, ITGA11, ITGA4, ITGAM, ITGB5, ITGB7, JAK1, JAK2, JAK3, JUN, KIT, KITLG, LAMA1, LAMA2, LAMA5, LAMB2, LEF1, LYN, MAP2K6, MAP3K14, MAPK14, MAPK8, MKNK1,
NCOA3, NFATC2, NFKB1, NFKBIA, NFKBIB, NOD1, NOTCH2, NRAS, NTF3, NTRK2, PDGFA, PDGFB, PGF, PIK3CD, PIK3CG, PIK3R1, PIK3R2, PIK3R5, PLCB2, PLCG2, PPP2R1B, PPP2R2B, PPP3CA, PRKACB, PRKCA,
PRKCB, PRKCG, PSMC1, PXN, PYGM, RAC2, RBPJ, RELN, RPS6, RPS6KA3, SELE, SERPINE1, SHC2, SHC4, SLC2A1, SLC2A4, SOCS1, SOCS3, SOS1, SP1, SPP1, SQSTM1, STAT3, STK4, TBP,
TCF7, TCIRG1, TEK, TGFBR2, THBS3, TLR3, TNFAIP3, TNXA, TNXB, TP53, TRAF1, TSC2, USP7, VCAM1, VDAC3, VEGFA, VTN, WNT1, WNT10A, WNT10B, WNT11, WNT16, WNT3A, WNT9A, YWHAH

Gene set: significant Gene list in GP
